Disease: Familial erythrocytosis
Species: Homo sapiens
Database: DisGeNET, all sources
UMLS: C0152264
Class: Disease or Syndrome

Score 0.3 or more (1):
EPOR

Score 0.1 to 0.3 (1):
EPO

Score below 0.1, mostly text-mined (15):
EGLN1 EPAS1 JAK2 STAT5A STAT5B CD40 HBB HBG2 HIF1A NFKB1 VHL ARHGEF7 ASCC1 HIF3A H3P40
